# Adipose Tissue Inflammation Provokes Insulin Resistance

Organism: Homo sapiens
Source: Enrichr library Elsevier Pathway Collection
Set type: genes taking part in a curated pathway
Resource: http://www.transgene.ru/disease-pathways/

Genes (15):
- ABHD5 (abhydrolase domain containing 5, lysophosphatidic acid acyltransferase)
- CCL2 (C-C motif chemokine ligand 2)
- CXCL5 (C-X-C motif chemokine ligand 5)
- FABP4 (fatty acid binding protein 4)
- IKBKB (inhibitor of nuclear factor kappa B kinase subunit beta)
- IL6 (interleukin 6)
- LIPE (lipase E, hormone sensitive type)
- MAP3K14 (mitogen-activated protein kinase kinase kinase 14)
- MAP3K7 (mitogen-activated protein kinase kinase kinase 7)
- PNPLA2 (patatin like domain 2, triacylglycerol lipase)
- SLC27A1 (solute carrier family 27 member 1)
- TNF (tumor necrosis factor)
- TNFRSF1A (TNF receptor superfamily member 1A)
- TRADD (TNFRSF1A associated via death domain)
- TRAF2 (TNF receptor associated factor 2)
